antennal intermediate sensillum ai3
Drosophila melanogaster, FlyBase phenotype annotations (phenotypic class, or the anatomical structure affected)

Olfactory intermediate sensillum of antennal segment 3 that houses the dendrites of three olfactory receptor neurons, expressing Or2a, Or19a and Or43a (Grabe et al., 2016).

Identifier: FBbt:00067000
Synonyms: antennal intermediate sensillum I3; antennal trichoid sensillum at3; I-3 sensillum
Parent terms: is a intermediate sensillum of antennal segment 3

Genes whose perturbation gives this phenotype (1):
- rn (rotund): rn<UAS.cSPa> (increased number) PMID:24268416
